Organism: Rattus norvegicus
Source: SMPDB, Enrichment Map gene sets
Note: members projected from human orthologs

Genes (19):
Arg1 Asl Ass1 Ckb Cps1 Dao Eprs1 Gamt Gatm Glud1 Got1 Nos1 Oat Otc P4ha3 Prodh1 Pycr2 Rars2 Slc25a15

Pathway: Hyperprolinemia Type II
Identifier: SMP0000360
